aortic arch 6
Danio rerio, Alliance of Genome Resources curated wild-type expression

Aortic arch that is part of pharyngeal arch 6. Aortic arch 6 artery is paired and has a common trunk with aortic arch 5 from the ventral aorta, and drains via a separate branch of the lateral dorsal aorta. Aortic arches 5 and 6 supply the trunk and tail with oxygenated blood.

Identifier: ZFA:0005016
Synonyms: AA6
Parent terms: is a anatomical entity; is a aortic arch; part of pharyngeal arch 6
Aspect: zebrafish anatomy

Genes expressed here (7):
- cdh5 (cadherin 5): (Hatching:Pec-fin, RNA in situ) PMID:20364122
- col15a1b (collagen, type XV, alpha 1b): (Larval:Protruding-mouth, RNA in situ) PMID:21044700
- klf2a (KLF transcription factor 2a): (Hatching:Pec-fin, RNA in situ) PMID:20364122
- mir126a (microRNA 126a): (Hatching:Pec-fin, RNA in situ) PMID:20364122
- nkx2-5 (NK2 homeobox 5): (Hatching:Pec-fin, immunohistochemistry) PMID:28256502
- stat4 (signal transducer and activator of transcription 4): (Hatching:Pec-fin, immunohistochemistry) PMID:28256502
- tie1 (tyrosine kinase with immunoglobulin-like and EGF-like domains 1): (Hatching:Pec-fin, RNA in situ) PMID:28256502
